# vesicle

Organism: Homo sapiens
Source: Harmonizome dataset COMPARTMENTS Experimental Protein Localization Evidence Scores
Set type: cellular component
Association: protein-cellular component associations by integrating evidence from experimental studies
Measurement: association by data aggregation

Any small, fluid-filled, spherical organelle enclosed by membrane or protein. (Gene Ontology, GO_0031982)

Genes (837):
EIF4ENIF1, ABCD3, RAB11FIP1, ACAA1, CLTA, ANKRD2, SNX1, SFXN4, TFRC, FUT4, AP2B1, VPS26A, TFG, GIGYF1, PEX14, PLIN1, STIM2, ITPRIP, GLI1, TMEM181, ABCD2, TIPRL, CCN3, CCN2, SUPT20H,
ACOX3, CTSA, CTSB, CTSZ, ARHGEF25, DYRK4, ACOT8, TNPO3, KLHL38, SNX2, COL5A1, EPN2, TSLIG3A, DRC5, CCDC146, CALB1, PDXDC1, OXR1, CD63, NSDHL, PHLPP2, HGS, KCNG1, AMACR, GPRC5A,
MTFR2, TRAF3IP3, FYN, SAE1, VPS37A, CLIP4, RALY, UBTD1, NME6, JRKL, BICD1, SNX17, GARNL3, COPB1, GFRA2, GAK, P4HA2, RAB11FIP2, ZNF644, HSD17B4, SLC45A3, WDTC1, RAB12, ADHFE1, ETFB,
RNF157, AGPS, SEC23IP, SHROOM1, FZD3, STK4, DPY19L4, FGD6, CAV2, S100A4, EDA, STK11IP, FUBP3, CITED4, STX16, ADAM19, ZFAT, SEC24C, TSPAN14, BZW1, TRAPPC14, CAVIN1, GTPBP2, RSU1, CAAP1,
JTB, ACBD5, PICALM, CAT, ERGIC1, VPS26B, MYO5B, YBX1, LAMTOR4, ITIH1, HECTD4, GRN, CALCOCO2, HIP1, JAG2, ARCN1, MITD1, SPOPL, GAL, SPOCK1, GRHL1, TMTC4, BLOC1S4, ATP6V1A, LSM1,
ARV1, RAB14, DTL, RLIG1, SEC23B, TMEM248, P3H1, NECAB2, GFRA3, SCCPDH, CDH1, PLIN3, ARHGEF3, WDR83, NAB1, SMAP2, ANKRD26, TRIM33, TRMT61B, CD276, CEP63, PTX3, PRICKLE4, PRICKLE2, CFAP96,
LNX2, STAM2, FMNL3, CCDC190, MUC1, BYSL, CXXC5, SLC6A8, THAP7, SLC6A3, BTK, CARD10, HEATR4, ASPN, SLC39A3, SDCBP, MYD88, LIPT2, FGFR2, AMD1, CA4, BAAT, TRA2A, RBM6, RHPN2,
CROT, DIRAS3, LITAF, GYPC, SLC20A1, SIRT7, ALPK2, VAMP7, BORCS5, ECHDC3, SENP8, ATF4, CA11, CA13, SPNS1, MYL6B, GPR183, MTA3, MTA1, CIC, DCP1B, ELK3, TRAF3IP2, TACC1, EIF4G1,
WDR54, TDRD5, ZNF614, ZNF613, TOR1A, FBXW7, PIGP, SMARCD1, TOB1, ATXN7L2, ATXN1, MRPL50, MRPL55, P4HA1, RNF169, CABLES2, BCS1L, SQSTM1, COLGALT1, LAMC1, DOLPP1, ATXN7L3, ELMO3, TMT1B, PKP1,
SLU7, PPFIA3, RPTOR, LINC02693, RUNDC3A, GSTM2, GSKIP, ZNF37A, MLST8, DENND5A, HEXIM1, CLCC1, DRAM2, SLC30A2, FANCD2, SNX3, LBP, COL8A1, PROCA1, EHHADH, OSBPL8, DCUN1D4, PEX19, SIKE1, ARHGAP30,
EPHX4, MEF2D, NUDT2, MAN1B1, GOLGA1, STAC2, METTL6, SPA17, TOX4, FOXK2, RBMS3, RNF144A, MSH6, MSH2, OXLD1, PLEK2, GRIPAP1, GYG1, MVB12A, LAMTOR1, SYT14, SYT17, ZG16B, IQGAP2, UNC80,
CDKL3, MCM3, CNTN1, ARFIP1, VWCE, DLC1, PTPRN2, S100B, NOP16, PRR4, SLC12A6, TMEM41B, MYOF, RNF26, FAAP24, GLI3, MRPL34, ARHGAP15, IGF1R, SAMD10, SOCS7, CHEK1, ST3GAL2, ST3GAL3, POR,
RNF103, THOC3, PRR15, CRYZ, GK5, APLP2, TRPC1, KCNQ5, SEMA4D, MOSPD1, CASZ1, CNIH1, SF3B1, SF3B4, FKBP9, PRRC1, VCAN, BTBD3, ELFN2, STPG3, HAT1, SPTAN1, YIPF6, YIPF4, YIPF3,
HPSE, NUP35, CHUK, SCAMP4, MFSD8, BCO2, CLOCK, CSK, TEP1, F3, TAF1A, TBC1D9, TBC1D8, SCAMP2, AP1G1, HIP1R, DECR2, USP40, IFNGR1, SEPHS2, MYEOV, TMEM192, RAB3D, SCP2, XKR4,
ANAPC15, PLPP6, TRIM65, PEX1, GSPT1, ARFGAP1, IZUMO4, ATP13A1, DNAI1, LSM14B, ESPL1, NCAN, ZDHHC13, PEX3, ACHE, STAM, SLC25A17, BRD10, IFIT2, DMP1, DMPK, PTPRC, RRAGB, RRAGC, RRAGA,
ZDHHC17, DNMT3B, PIGQ, PIGG, MBNL3, FAM32A, LURAP1, EIF2B3, COL4A1, COL4A2, DNM1L, BTN3A1, ATG2A, AKAP9, PITPNM2, PCOLCE, PPP1R15A, DPF2, AHNAK, NSMCE1, SLC22A14, TAOK1, ATP6V1B2, CDK5RAP3, GOLGA4,
SART3, GPR180, SNRK, RABEPK, RABEP1, PHKA1, PRKCD, CDK9, TACSTD2, MEX3C, ZNF638, ECI2, JAZF1, DESI2, SEMA3A, COG4, COG2, PODXL, TSPO, CEMIP2, NAA38, GZMB, ANLN, MIB1, TMEM231,
RAB11FIP5, RAB11FIP3, COL1A1, ZSWIM1, AGA, AGK, DAP, PDE9A, FAM43A, GUSB, FAM78A, AASS, TMEM234, VBP1, ULBP2, IDO1, RPS6KC1, CUL1, UNK, SMARCA2, PAK2, CD47, NXPE3, CD68, HBP1,
KIAA1328, SCRN3, ARMH3, POLR3H, SH3BGRL, EEA1, KCNF1, TMED2, NEGR1, ITSN2, OAZ1, HOOK2, NOP53, NUP214, DNAJC18, DNAJC16, VPS29, ZNF540, KLF5, ITM2B, LHFPL2, WDR48, CKAP4, SLC12A4, PRIM1,
VWA8, ZDHHC20, COMT, SAFB2, PVR, ZNF81, SLC22A23, HSPBP1, NBN, DAB2, RAB5C, TMEM131L, MRAS, DDI2, TRIM50, CEBPZ, TMSB4X, ENTPD4, XK, TMEM131, RAB29, RNF121, PGS1, PHC3, RSBN1,
TM2D2, OLR1, NSUN7, AP2A1, CDC5L, APC, RFX3, APP, CNTF, ZNF133, KCNK1, CHMP2A, TFAP2B, TFAP2A, CGRRF1, GULP1, PODXL2, ATP6V0A1, MANSC1, KASH5, ITGA7, GTSE1, PREX1, HSD17B13, UBQLN4,
GRK4, COL21A1, GUCY1B1, PXMP4, ANKRD13C-DT, GPBP1, EVA1A, LAPTM4B, HSD17B11, BMAL1, TGFA, AP4B1, SYNC, AMIGO2, KIAA1549L, HDAC1, TCEANC, RABGGTB, PLCG2, MYBBP1A, QSOX2, PPA1, KCTD17, SPMIP3, TPD52L2,
CFAP157, TSPAN12, RASA2, GLIPR2, SLC7A6, ZNF213, KLHDC3, C8orf33, SMU1, TRIM7, TRIM8, RFFL, CHPF, PSMD14, ANAPC7, ANAPC1, EDC4, GPC6, GPC4, CLINT1, LAMB2, GGA1, SRD5A3, BTG2, DAG1,
PECR, LPCAT4, CALM1, ERGIC2, PHACTR2, CPEB4, NACC1, TMEM165, LMX1A, WNT2, ACSS2, FKBP10, SMPD2, SYT2, PPP3CC, FOXN2, EVI2B, TMEM164, ITGAE, NUP62, MRPL17, CAMLG, REX1BD, HERC2, MAML1,
KBTBD4, TSLIG3B, YWHAG, C18orf32, VWF, RPL7A, SAMD9, PPHLN1, AADAT, WAPL, SFRP5, ZFP90, PATL1, TSEN54, IGF2, COPS2, FOXM1, WASH4P, INPP1, USP6NL, SREK1, NCOA6, SLC38A9, SLC38A2, SLC38A5,
ALDH1B1, SOS2, LSM4, IFI30, CALCOCO1, OSTM1, KRIT1, VAV1, PRUNE2, GCNA, POGK, UBA5, UBA6, CTSS, CTSF, CTSH, TPI1, INTS11, P4HTM, DGKD, COL25A1, DHRS4, GRM1, POLE2, TMEM184C,
NCS1, GPRC5B, MMRN2, AXIN1, NPL, BSDC1, STEAP2, MTHFD2L, UPP2, SHOC1, KANSL3, PHB1, STAP1, EXOC7, EXOC6, EXOC2, RUSF1, PPP5C, SLC25A25, SPATC1L, LOXL4, ZFP36, GALNT8, PRCC, EPS15,
POLI, DCAF16, RAB7A, POGLUT3, SNX16, MANBA, SLIT2, XPO1, APOA1, IQSEC2, IQSEC1, IRX1, STN1, TMEM87B, CTDSPL, SIAE, CFAP54, HMGN5, SLC35B2, CDKN1A, RNF6, SLC44A2, PLEKHM3, AGFG1, LBX2,
CCDC32, MTNAP1, TRUB1, TUSC2, SEC24B, AURKAIP1, TRIM44, ZBTB37, ATP8B2, PLK4, TIPIN, PDZK1, TBC1D22A, STX7, RUVBL1, YIF1A, B3GNT1, PBX4, DENND4C, RSPH3, TMC7, LUZP1, MPP4, MIR3124, DERL3,
VLDLR, ZNF266, DNAJA3, PGBD2, CDK19, NOVA1, QRSL1, PRDM10, TTC4, EVI5, EIF1AD, SLC39A10, ZFAND3, NMB, TMEM39A, PLOD1, RUFY1, PACRGL, JCAD, PDGFRB, CREM, HMOX2, TAF5, TMEM182, LIG1,
PBXIP1, DNAJC22, GSAP, SHLD1, IPO5, DDX6, RBSN, TNRC6A, ABHD5, ABHD3, ABHD2, KIAA1143, BAG5, ZMYND19, SULT2B1, PHOSPHO2, JMJD4, SARNP, NDFIP2, LGALS3BP, PTPRZ1, APBA3, NUFIP2, WASHC3, EIF5A2,
ZNHIT3, ZP4, TMEM150A, SMYD4, GNG2, CMTM4, TM9SF3, CPQ, CPE, DTWD1, NHERF1, ME2, GRK2, MTHFSD, PPP6R2, TBXAS1, RNF149, DIDO1, DBF4B, BARD1, TTC33, CAPZB, IFNE, FAM114A2, DLG4,
VPS37C, SLC19A2, GPR174, CLNK, CKAP2L, GPR17, DDX51, SAYSD1, MMP16, ZFYVE16, USPL1, VPS35, CDC25A, UBR1, UBIAD1, RAD1, CDC42SE2, HECW2, GSK3A, FSTL1, SAAL1, MMP2, VPS9D1, ARMCX4, C4orf33,
ITPKA, AGPAT4, PTPN9, C4BPB, IFT38, SYTL3, SZT2, SQLE, PDGFA, SEC31A, PORCN, NEURL1B
